Timothy syndrome
Drosophila melanogaster, Alliance of Genome Resources disease annotations

A syndrome characterized by cardiac, hand/foot, facial, and neurodevelopmental features that has material basis in heterozygous mutation in the CACNA1C gene on chromosome 12p13.33. The two forms are type 1 (classic) and type 2, a rare form that has material basis in mutations in a transcript variant of the CACNA1C gene.

Identifier: DOID:0060173
Synonyms: long QT syndrome with syndactyly; TS
Parent terms: is a autosomal dominant disease; is a syndactyly; is a autistic disorder; is a long QT syndrome
Evidence codes: IEA electronic annotation

Associated genes (1):
- Ca-alpha1D (Ca[2+]-channel protein alpha[[1]] subunit D): implicated via orthology, IEA based on CACNA1C (Hsa), Cacna1c (Mmu), Cacna1c (Rno), egl-19 (Cel)
